# nucleotide-sugar transmembrane transport

Organism: Canis lupus familiaris
Source: Gene Ontology annotations
Aspect: biological process
Evidence codes: IBA biological aspect of ancestor

The directed movement of nucleotide-sugars into, out of or within a cell, or between cells, by means of some agent such as a transporter or pore. Nucleotide-sugars are any nucleotide in which the distal phosphoric residue of a nucleoside 5'-diphosphate is in glycosidic linkage with a monosaccharide or monosaccharide derivative.

Genes annotated directly (2):
- SLC35D1 (solute carrier family 35 member D1): involved in, IBA
- SLC35D2 (solute carrier family 35 member D2): involved in, IBA

Further genes annotated to more specific terms (12):
SLC35G6, SLC35H1, SLC35A4, SLC35D4, SLC35D3, SLC35A2, SLC35A1, SLC35B1, SLC35A5, SLC35A3, SLC35C1, SLC35B4

Identifier: GO:0015780
Parent terms: is a organophosphate ester transport; is a nucleobase-containing compound transport; is a transmembrane transport; is a carbohydrate derivative transport
Child terms with annotated genes: purine nucleotide-sugar transmembrane transport (1); pyrimidine nucleotide-sugar transmembrane transport (13)
